Gene set: sar
Species: Homo sapiens
Database: Harmonizome dataset GeneRIF Biological Term Annotations
Set type: biological term
Association: gene-biological term associations from literature-supported statements describing functions of genes
Measurement: association by literature curation

Genes (8):
- KCNJ3 (potassium inwardly rectifying channel subfamily J member 3)
- SAR1A (secretion associated Ras related GTPase 1A)
- CXCL8 (C-X-C motif chemokine ligand 8)
- IL17RB (interleukin 17 receptor B)
- GRM5 (glutamate metabotropic receptor 5)
- KCNJ5 (potassium inwardly rectifying channel subfamily J member 5)
- ELF3 (E74 like ETS transcription factor 3)
- KCNJ6 (potassium inwardly rectifying channel subfamily J member 6)
